Phenotype: decreased protein degradation during cellular response to methyl methanesulfonate
Species: Schizosaccharomyces pombe
Database: PomBase single-locus phenotype annotations
Description: A cellular process phenotype observed in the vegetative growth phase of the life cycle in which the occurrence of protein degradation is decreased during a cellular response to methyl methanesulfonate. Protein degradation, also known as protein catabolism, is any metabolic process that results in the destruction of the native, active configuration of a protein, with or without the hydrolysis of peptide bonds.
Identifier: FYPO:0007878
Synonyms: decreased protein breakdown during cellular response to methyl methanesulfonate; decreased protein catabolic process during cellular response to methyl methanesulfonate; decreased protein catabolism during cellular response to methyl methanesulfonate; decreased protein degradation during cellular response to methyl methanesulfonate during vegetative growth; decreased protein degradation during cellular response to MMS; reduced protein degradation during cellular response to methyl methanesulfonate
Parent terms: is a abnormal protein degradation during vegetative growth; is a decreased protein degradation

Genes whose perturbation gives this phenotype (3):
- hsk1 (Dbf4(Dfp1)-dependent protein kinase Hsk1): hsk1-89 (amino_acid_mutation, Not assayed or wild type, Western blot assay) PMID:34608864; hsk1-kd (amino_acid_mutation, Not assayed or wild type, Western blot assay) PMID:34608864
- hst4 (histone deacetylase, Sirtuin family, NAD-dependent Hst4): hst4deltaT2 (partial_amino_acid_deletion, Not assayed or wild type, Western blot assay) PMID:34608864; hst4-S354A,S355A (amino_acid_mutation, Not assayed or wild type, Western blot assay) PMID:34608864; hst4-S362A,S363A (amino_acid_mutation, Not assayed or wild type, Western blot assay) PMID:34608864
- rpt2 (proteasome regulatory particle base subunit RPT2): mts2-1 (unknown, Not assayed or wild type, Western blot assay) PMID:34608864
